Organism: Homo sapiens
Source: Harmonizome dataset TargetScan Predicted Conserved microRNA Targets
Set type: microRNA
Association: target gene-microRNA associations predicted using conserved miRNA seed sequences
Measurement: association by computational motif search

Genes (433):
ANKRD44, LRATD2, GSTO1, C11orf58, FGL2, OPCML, TMEM33, PLP1, KBTBD7, CES2, WTAP, KCNH1, HPGD, IGF2BP1, ZNF654, GRIA3, CPD, JPH2, TMX4, PALM2AKAP2, DYNC1LI1, NRSN1, FTH1, PGCKA1, C1QTNF7,
MED13L, OCSTAMP, SOX7, CDIN1, NFIB, A1CF, INCENP, PTP4A1, HCN4, GOLGA1, TMEM45B, GRHL2, PJA2, BPNT2, SNX6, SIAE, ANKRD17, ZNF423, HNRNPA1, XPR1, PLCXD3, PRKACB, IP6K3, CEP43, C8orf48,
UQCC1, PTAR1, ABCD3, AMT, CLTA, LIMS1, USP7, CAMK1, MPL, XKRX, GPC6, GARRE1, FOXF1, SLC10A7, SMAD4, UBR7, CNTLN, ARK2C, STAT1, TET3, POM121C, TCF12, BAG6, ATRN, PDGFB,
SEMA6A, MS4A4A, ITPA, CAMK2D, SH2B3, NALF1, ATP7A, ADGRL2, CTDSPL, RFX4, ARG2, SLITRK5, SPCS2, ATP6V1A, ASPHD2, POM121, CD68, UBR2, LSAMP, REEP1, SPMIP5, ARNT, TSPAN9, SSU72, DPYSL2,
STARD7, MKLN1, EPG5, INO80, DKK2, VPS26C, ZNF142, PARVA, NQO1, CPT1A, SAMD12, MAGED1, RSU1, CCNK, ZC4H2, MANSC1, USF1, SMO, ADORA2A, CYRIA, WNT1, TMEM138, DIRAS2, TPM4, AKAP6,
SAR1B, CLCA2, GRPEL2, HNRNPA2B1, ITCH, KANSL1L, KLF15, CEP350, SEPTIN9, MFSD1, IER5L, SHROOM3, TRIQK, NETO1, AQP4, CSNK2A1, TFCP2, IGFBP5, PAX7, ZNF740, DGKA, SLC22A23, TMEM40, ZNF639, KCTD7,
AMN1, REEP4, PPIA, GK5, ABI1, FAR1, MINDY2, UBE2B, CNOT2, UBQLN2, ZMPSTE24, DSTYK, SUFU, CACNG3, KIF24, BACH1, GRM1, SCD, EIF4H, AS3MT, NEDD4L, SMARCD1, SLC22A13, MVB12B, USP49,
EIF2S2, TMEM200B, IGF1, PRKD3, TBC1D20, RIMS1, GID4, SPRYD4, MYCBP, CXCR6, FBXL7, ARFIP2, ELOVL7, CCDC88A, LINC02872, RPA1, MSRB3, KANSL1, ELMO2, ADAMTS1, TMEM178B, COL5A2, EIF4E3, BRD2, RUBCN,
LENG8, CREBZF, PICALM, IRF2BP1, HDAC9, R3HDML, COIL, KCNA6, NSD2, EIF2S1, EIF4EBP2, STAG2, RUFY3, ARL15, ADCYAP1R1, MAT2A, EPHA8, BAG1, TLX2, FOXP1, COL4A6, CCNY, AMD1, DCUN1D3, ZNF512,
ERO1B, TUFT1, HEYL, FOXK1, MTCP1, FLJ45513, RAVER1, TRIM41, RAB7A, CCDC6, GALNT7, RNF157, YAF2, FAM107A, ARL11, DCX, STK16, NOS1AP, PAFAH2, ZFYVE1, CBX5, UBE2I, ATXN7L3, DNAAF9, OAS2,
FRZB, BSN, RANBP10, PSEN1, PPP3R1, AMMECR1, PPP1R3C, PDZD4, FAABTP, XYLB, CHMP1B, PTPN14, STEAP4, HIPK2, MLEC, TMBIM6, SEMA3E, ERBB4, E2F7, POLR3H, LRTM2, ZBED4, KPNA6, PACS1, QKI,
CCDC120, TRIM33, CCNI2, POGZ, POU2AF1, RANBP3, GLIS3, ST8SIA1, DNM3, PRPF40A, NKX3-1, HECW2, SCML4, IFFO2, ANTXR2, CDK5R1, FAM110A, PER3, AP1G1, DEDD2, FRA10AC1, RNF8, NDST1, HPSE, SAMD4A,
KLHL18, RBBP9, TFAP2B, DYNLRB1, LIMD2, GABRB2, SYNJ2BP, CHRNB4, CADM1, ATP1B2, KDM5A, GNA12, DLGAP4, CDCA7L, PRP4K, MICAL3, LTBP2, DLL4, GGA2, ZFTA, CRTAP, NUFIP2, MARK4, MBNL1, ARHGEF12,
KATNAL1, FAM53B, ADH6, PPFIA3, GRK3, KDR, AKT3, C9orf152, LIN54, TTBK1, RABIF, ZKSCAN8, CASK, FBXL20, CADM3, TMEM260, SAMD8, SOX4, IDE, CDIP1, LPP, ENY2, SYT11, ZC3HAV1, NRXN2,
TNRC6C, PIGK, FMN1, FNDC5, PDK3, ST6GAL1, NXN, MARK2, INSR, KCNC4, STRN, BCAM, C2orf69, LYPD6, DNAJC5, ABHD4, UPF1, SSPN, PEG10, MOB3B, LPGAT1, MAPK13, RHOF, VDR, MPRIP,
SETBP1, ZNF862, CYB561D1, MAP3K2, CDK16, ZEB2, NAPB, POLR1F, LIN7C, DCC, PPARGC1B, NMT2, JADE2, MYT1L, ADGRL1, KCTD2, KLHL6, KPNA4, ETS2, VAX1, ABHD2, STAMBP, OSBPL8, IL21R, ZBTB4,
RIMKLB, HIP1, SOCS4, DUSP4, SELENON, PRTG, CRY2, VPS53, METTL16, KCNN3, RBMS2, MCUR1, MOB1B, KMT2D, ZHX3, TCF4, INKA2, AGO1, PTPRT, CMKLR1, EYA3, PLXNA2, TECPR2, SPNS2, AAK1,
TUB, PLEKHA8, AKT2, KIAA1671, TTPAL, AK4, TNRC6B, SH3TC2

Gene list: hsa-miR-1252
microRNA 1252. microRNAs (miRNAs) are short (20-24 nt) non-coding RNAs that are involved in post-transcriptional regulation of gene expression in multicellular organisms by affecting both the stability and translation of mRNAs. miRNAs are transcribed by RNA polymerase II as part of capped and polyadenylated primary transcripts (pri-miRNAs) that can be either protein-coding or non-coding. The primary transcript is cleaved by the Drosha ribonuclease III enzyme to produce an approximately 70-nt stem-loop precursor miRNA (pre-miRNA), which is further cleaved by the cytoplasmic Dicer ribonuclease to generate the mature miRNA and antisense miRNA star (miRNA*) products. The mature miRNA is incorporated into a RNA-induced silencing complex (RISC), which recognizes target mRNAs through imperfect base pairing with the miRNA and most commonly results in translational inhibition or destabilization of the target mRNA. The RefSeq represents the predicted microRNA stem-loop. [provided by RefSeq, Sep 2009] (NCBI Entrez Gene Database, 100302136)
Link: http://www.targetscan.org/cgi-bin/targetscan/vert_70/targetscan.cgi?mirg=hsa-miR-1252
